Phenotype: Male infertility
Species: Homo sapiens
Database: Human Phenotype Ontology gene annotations
Identifier: HP:0003251
Parent terms: is a Infertility; is a Decreased fertility in males

Genes with this phenotype in their diseases (223):
- ACR: spermatogenic failure 87 (OMIM:620500, 2/2)
- ACTL7A: spermatogenic failure 86 (OMIM:620499, 2/2)
- ACTL9: spermatogenic failure 53 (OMIM:619258, 3/3)
- ADGRG2: X-linked congenital bilateral absence of vas deferens (OMIM:300985); Congenital bilateral absence of vas deferens (ORPHA:48, very frequent)
- AK7: spermatogenic failure 27 (OMIM:617965, 2/2)
- AK9: spermatogenic failure 89 (OMIM:620705, 5/5)
- AKAP3: spermatogenic failure 82 (OMIM:620353, 2/2)
- AMH: persistent Mullerian duct syndrome (OMIM:261550)
- AMHR2: persistent Mullerian duct syndrome (OMIM:261550)
- AR: Partial androgen insensitivity syndrome (ORPHA:90797, very frequent); Complete androgen insensitivity syndrome (ORPHA:99429, very frequent)
- ARMC12: spermatogenic failure 90 (OMIM:620744, 3/3)
- ARMC2: spermatogenic failure 38 (OMIM:618433)
- ATG4D: spermatogenic failure 101 (OMIM:621269, 4/4)
- AURKC: spermatogenic failure 5 (OMIM:243060, 16/16)
- BLM: Bloom syndrome (ORPHA:125, frequent)
- BPY2: Y-linked spermatogenic failure 2 (OMIM:415000)
- BRAF: Noonan syndrome 1 (OMIM:163950)
- BRDT (bromodomain testis associated): spermatogenic failure 21 (OMIM:617644, 1/1)
- BRWD1: ciliary dyskinesia, primary, 51 (OMIM:620438, 3/3); Primary ciliary dyskinesia (ORPHA:244, frequent)
- C14orf39: spermatogenic failure 52 (OMIM:619202, 4/4)
- CATIP: spermatogenic failure 54 (OMIM:619379, 4/4)
- CATSPER1: spermatogenic failure 7 (OMIM:612997, 2/2)
- CATSPER2: Deafness-infertility syndrome (ORPHA:94064, very frequent); Deafness-Infertility Syndrome (OMIM:611102, 3/3); spermatogenic failure 7 (OMIM:612997, 2/2)
- CATSPERT: spermatogenic failure 68 (OMIM:619805, 1/1)
- CCDC146: spermatogenic failure 94 (OMIM:620850, 2/2)
- CCDC34 (coiled-coil domain containing 34): spermatogenic failure 76 (OMIM:620084, 2/2)
- CCDC39: primary ciliary dyskinesia 14 (OMIM:613807); Primary ciliary dyskinesia (ORPHA:244, frequent)
- CCDC40: Primary ciliary dyskinesia (ORPHA:244, frequent)
- CCDC62: spermatogenic failure 67 (OMIM:619803, 1/1)
- CCIN: spermatogenic failure 91 (OMIM:620838, 5/5)
- CCNO: Primary ciliary dyskinesia (ORPHA:244, frequent)
- CDC14A (cell division cycle 14A): autosomal recessive nonsyndromic hearing loss 32 (OMIM:608653, 5/8)
- CDY1: Y-linked spermatogenic failure 2 (OMIM:415000)
- CDY2A: Y-linked spermatogenic failure 2 (OMIM:415000)
- CEACAM3: Cystic fibrosis (ORPHA:586, frequent)
- CEACAM6: Cystic fibrosis (ORPHA:586, frequent)
- CEP112 (centrosomal protein 112): spermatogenic failure 44 (OMIM:619044, 2/2)
- CFAP206: spermatogenic failure 102 (OMIM:621387, 1/1)
- CFAP221: Primary ciliary dyskinesia (ORPHA:244, frequent)
- CFAP251: spermatogenic failure 33 (OMIM:618152, 7/7)
- CFAP298 (cilia and flagella associated protein 298): Primary ciliary dyskinesia (ORPHA:244, frequent)
- CFAP300: Primary ciliary dyskinesia (ORPHA:244, frequent)
- CFAP43 (cilia and flagella associated protein 43): spermatogenic failure 19 (OMIM:617592, 3/3)
- CFAP44: spermatogenic failure 20 (OMIM:617593, 1/1)
- CFAP47: spermatogenic failure, X-linked, 3 (OMIM:301059, 4/4)
- CFAP52: visceral heterotaxy 10 (OMIM:619607, 1/1)
- CFAP54: spermatogenic failure 98 (OMIM:621124, 3/3)
- CFAP58: spermatogenic failure 49 (OMIM:619144, 5/5)
- CFAP61: spermatogenic failure 84 (OMIM:620409, 12/12)
- CFAP65: spermatogenic failure 40 (OMIM:618664, 3/3)
- CFAP70: spermatogenic failure 41 (OMIM:618670, 1/1)
- CFAP74: ciliary dyskinesia, primary, 49, without situs inversus (OMIM:620197, 2/2); Primary ciliary dyskinesia (ORPHA:244, frequent)
- CFTR: cystic fibrosis (OMIM:219700); Cystic fibrosis (ORPHA:586, frequent); autosomal recessive congenital bilateral absence of vas deferens (OMIM:277180); 1 more
- CLCA4: Cystic fibrosis (ORPHA:586, frequent)
- CLDN2: azoospermia, obstructive, with nephrolithiasis (OMIM:301060, 9/9)
- CLXN: Primary ciliary dyskinesia (ORPHA:244, frequent)
- CT55: spermatogenic failure, X-linked, 7 (OMIM:301106, 2/2)
- CTNS: nephropathic cystinosis (OMIM:219800)
- CYLC1: X-linked spermatogenic failure 8 (OMIM:301119, 2/2)
- CYP17A1: Congenital adrenal hyperplasia due to 17-alpha-hydroxylase deficiency (ORPHA:90793, occasional)
- CYP19A1: Aromatase deficiency (ORPHA:91, very frequent)
- DAW1: Primary ciliary dyskinesia (ORPHA:244, frequent)
- DAZ1: Chromosome Y microdeletion syndrome (ORPHA:1646, very frequent); Y-linked spermatogenic failure 2 (OMIM:415000)
- DAZ2: Chromosome Y microdeletion syndrome (ORPHA:1646, very frequent); Y-linked spermatogenic failure 2 (OMIM:415000)
- DAZ3: Chromosome Y microdeletion syndrome (ORPHA:1646, very frequent); Y-linked spermatogenic failure 2 (OMIM:415000)
- DAZ4: Chromosome Y microdeletion syndrome (ORPHA:1646, very frequent)
- DCTN4 (dynactin subunit 4): Cystic fibrosis (ORPHA:586, frequent)
- DDX3Y: Chromosome Y microdeletion syndrome (ORPHA:1646, very frequent); Y-linked spermatogenic failure 2 (OMIM:415000)
- DHX37: 46,XY partial gonadal dysgenesis (ORPHA:251510, very frequent)
- DNAAF1: Primary ciliary dyskinesia (ORPHA:244, frequent)
- DNAAF11: Primary ciliary dyskinesia (ORPHA:244, frequent); primary ciliary dyskinesia 19 (OMIM:614935, 5/5)
- DNAAF19: Primary ciliary dyskinesia (ORPHA:244, frequent)
- DNAAF2: Primary ciliary dyskinesia (ORPHA:244, frequent)
- DNAAF3: Primary ciliary dyskinesia (ORPHA:244, frequent)
- DNAAF4: Primary ciliary dyskinesia (ORPHA:244, frequent)
- DNAAF5: primary ciliary dyskinesia 18 (OMIM:614874, 2/3); Primary ciliary dyskinesia (ORPHA:244, frequent)
- DNAAF6: ciliary dyskinesia, primary, 36, X-linked (OMIM:300991, 1/1); Primary ciliary dyskinesia (ORPHA:244, frequent)
- DNAH1: spermatogenic failure 18 (OMIM:617576, 7/7); Primary ciliary dyskinesia (ORPHA:244, frequent)
- DNAH10: spermatogenic failure 56 (OMIM:619515, 5/5)
- DNAH11: Primary ciliary dyskinesia (ORPHA:244, frequent)
- DNAH12: spermatogenic failure 100 (OMIM:621209, 4/4)
- DNAH17: spermatogenic failure 39 (OMIM:618643, 5/5)
- DNAH2: spermatogenic failure 45 (OMIM:619094, 4/4)
- DNAH5: Primary ciliary dyskinesia (ORPHA:244, frequent)
- DNAH7: ciliary dyskinesia, primary, 50 (OMIM:620356, 4/4); Primary ciliary dyskinesia (ORPHA:244, frequent)
- DNAH8: spermatogenic failure 46 (OMIM:619095, 4/4)
- DNAH9: Primary ciliary dyskinesia (ORPHA:244, frequent)
- DNAI1: primary ciliary dyskinesia 1 (OMIM:244400); Primary ciliary dyskinesia (ORPHA:244, frequent)
- DNAI2: primary ciliary dyskinesia 9 (OMIM:612444); Primary ciliary dyskinesia (ORPHA:244, frequent)
- DNAJB13 (DnaJ heat shock protein family (Hsp40) member B13): primary ciliary dyskinesia 34 (OMIM:617091, 1/1); Primary ciliary dyskinesia (ORPHA:244, frequent)
- DNAL1 (dynein axonemal light chain 1): Primary ciliary dyskinesia (ORPHA:244, frequent)
- DNALI1: spermatogenic failure 83 (OMIM:620354, 1/1)
- DNHD1: spermatogenic failure 65 (OMIM:619712, 8/8)
- DPY19L2: spermatogenic failure 9 (OMIM:613958, 7/7)
- DRC1: spermatogenic failure 80 (OMIM:620222, 2/2); Primary ciliary dyskinesia (ORPHA:244, frequent)
- DRC2: Primary ciliary dyskinesia (ORPHA:244, frequent)
- DRC4: Primary ciliary dyskinesia (ORPHA:244, frequent)
- DZIP1: spermatogenic failure 47 (OMIM:619102, 2/2)
- EDNRA (endothelin receptor type A): Cystic fibrosis (ORPHA:586, frequent)
- FANCA: Fanconi anemia complementation group A (OMIM:227650, very rare)
- FANCM: spermatogenic failure 28 (OMIM:618086, 3/3)
- FBXO43: spermatogenic failure 64 (OMIM:619696, 2/2)
- FCGR2A: cystic fibrosis (OMIM:219700)
- FKBP6 (FKBP prolyl isomerase family member 6 (inactive)): spermatogenic failure 77 (OMIM:620103, 6/6)
- FOXJ1: Primary ciliary dyskinesia (ORPHA:244, frequent)
- FSIP2: spermatogenic failure 34 (OMIM:618153, 4/4)
- GALT (galactose-1-phosphate uridylyltransferase): Classic galactosemia (ORPHA:79239, very frequent)
- GAS2L2: Primary ciliary dyskinesia (ORPHA:244, frequent)
- GATA4: 46,XY partial gonadal dysgenesis (ORPHA:251510, very frequent)
- GCLC: Cystic fibrosis (ORPHA:586, frequent)
- GCM2: Familial isolated hypoparathyroidism due to agenesis of parathyroid gland (ORPHA:2239, frequent)
- GCNA: spermatogenic failure, X-linked, 4 (OMIM:301077, 7/7)
- GGN: spermatogenic failure 69 (OMIM:619826, 3/3)
- GSTM3 (glutathione S-transferase mu 3): Cystic fibrosis (ORPHA:586, frequent)
- HFE: Cystic fibrosis (ORPHA:586, frequent)
- HMOX1: Cystic fibrosis (ORPHA:586, frequent)
- HSFY1: Y-linked spermatogenic failure 2 (OMIM:415000)
- HYDIN: Primary ciliary dyskinesia (ORPHA:244, frequent)
- IFT74 (intraflagellar transport 74): spermatogenic failure 58 (OMIM:619585, 2/2)
- IQCN: spermatogenic failure 78 (OMIM:620170, 2/2)
- KASH5: spermatogenic failure 88 (OMIM:620547, 3/3)
- KCNN4: Cystic fibrosis (ORPHA:586, frequent)
- KCNU1: spermatogenic failure 79 (OMIM:620196, 1/1)
- KDM5D: Y-linked spermatogenic failure 2 (OMIM:415000)
- KLHL10: spermatogenic failure 11 (OMIM:615081, 7/7)
- LHCGR: Familial peripheral male-limited precocious puberty (ORPHA:3000, very frequent)
- LRRC23: spermatogenic failure 92 (OMIM:620848, 3/3)
- LRRC56: Primary ciliary dyskinesia (ORPHA:244, frequent)
- M1AP: spermatogenic failure 48 (OMIM:619108, 1/1)
- MAP2K1: Noonan syndrome 1 (OMIM:163950)
- MAP3K1: 46,XY partial gonadal dysgenesis (ORPHA:251510, very frequent)
- MCIDAS: Primary ciliary dyskinesia (ORPHA:244, frequent)
- MEIOB: spermatogenic failure 22 (OMIM:617706, 4/4)
- MIF: Cystic fibrosis (ORPHA:586, frequent)
- MNS1: heterotaxy, visceral, 9, autosomal, with male infertility (OMIM:618948, 3/3)
- MOV10L1: spermatogenic failure 73 (OMIM:619878, 2/2)
- MSH4: spermatogenic failure 2 (OMIM:108420, 1/1)
- MSH5: spermatogenic failure 74 (OMIM:619937, 4/4)
- NEK10: Primary ciliary dyskinesia (ORPHA:244, frequent)
- NME5: Primary ciliary dyskinesia (ORPHA:244, frequent)
- NME8: Primary ciliary dyskinesia (ORPHA:244, frequent)
- NR0B1: 46,XY partial gonadal dysgenesis (ORPHA:251510, very frequent)
- NR5A1 (nuclear receptor subfamily 5 group A member 1): 46,XY partial gonadal dysgenesis (ORPHA:251510, very frequent)
- NUP210L: spermatogenic failure 97 (OMIM:621057, 1/1)
- ODAD1: Primary ciliary dyskinesia (ORPHA:244, frequent)
- ODAD2: Primary ciliary dyskinesia (ORPHA:244, frequent)
- ODAD3: Primary ciliary dyskinesia (ORPHA:244, frequent)
- ODAD4: Primary ciliary dyskinesia (ORPHA:244, frequent)
- OFD1: Primary ciliary dyskinesia (ORPHA:244, frequent)
- PDHA2: spermatogenic failure 70 (OMIM:619828, 3/3)
- PLCZ1: spermatogenic failure 17 (OMIM:617214, 2/2)
- PMFBP1: spermatogenic failure 31 (OMIM:618112, 2/2); Male infertility due to acephalic spermatozoa (ORPHA:529970, very frequent)
- PNLDC1: spermatogenic failure 57 (OMIM:619528, 4/4)
- PPP2R3C (protein phosphatase 2 regulatory subunit B''gamma): spermatogenic failure 36 (OMIM:618420, 4/4)
- PRY: Y-linked spermatogenic failure 2 (OMIM:415000)
- PRY2: Y-linked spermatogenic failure 2 (OMIM:415000)
- PTPN11: Noonan syndrome 1 (OMIM:163950)
- QRICH2: spermatogenic failure 35 (OMIM:618341, 2/2)
- RBBP7: X-linked spermatogenic failure 9 (OMIM:301137, 2/2)
- RBMY1A1: Chromosome Y microdeletion syndrome (ORPHA:1646, very frequent); Y-linked spermatogenic failure 2 (OMIM:415000)
- RNF212: spermatogenic failure 62 (OMIM:619673, 2/2)
- RPGR: Primary ciliary dyskinesia (ORPHA:244, frequent)
- RPL10L: spermatogenic failure 63 (OMIM:619689, 2/2)
- RPS4Y2: Y-linked spermatogenic failure 2 (OMIM:415000)
- RSPH1: Primary ciliary dyskinesia (ORPHA:244, frequent)
- RSPH3 (radial spoke head 3): Primary ciliary dyskinesia (ORPHA:244, frequent)
- RSPH4A: Primary ciliary dyskinesia (ORPHA:244, frequent)
- RSPH9: Primary ciliary dyskinesia (ORPHA:244, frequent)
- SEPTIN12: spermatogenic failure 10 (OMIM:614822, 2/2)
- SERPINA1: Cystic fibrosis (ORPHA:586, frequent)
- SHOC1: spermatogenic failure 75 (OMIM:619949, 2/2)
- SLC11A1 (solute carrier family 11 member 1): Cystic fibrosis (ORPHA:586, frequent)
- SLC26A8: spermatogenic failure 3 (OMIM:606766, 3/3)
- SLC26A9: Cystic fibrosis (ORPHA:586, frequent)
- SLC6A14: Cystic fibrosis (ORPHA:586, frequent)
- SLC9A3: Cystic fibrosis (ORPHA:586, frequent)
- SOHLH1 (spermatogenesis and oogenesis specific basic helix-loop-helix 1): spermatogenic failure 32 (OMIM:618115, 2/2)
- SOX9: 46,XY partial gonadal dysgenesis (ORPHA:251510, very frequent)
- SPACA1: spermatogenic failure 85 (OMIM:620490, 2/2)
- SPAG1: Primary ciliary dyskinesia (ORPHA:244, frequent)
- SPAG17: spermatogenic failure 55 (OMIM:619380, 2/2)
- SPATA16: spermatogenic failure 6 (OMIM:102530, 3/3)
- SPATA22: spermatogenic failure 96 (OMIM:621001, 3/3)
- SPEF2: spermatogenic failure 43 (OMIM:618751); Primary ciliary dyskinesia (ORPHA:244, frequent)
- SPINK2: spermatogenic failure 29 (OMIM:618091, 2/2)
- SRY: 46,XY partial gonadal dysgenesis (ORPHA:251510, very frequent); 45,X/46,XY mixed gonadal dysgenesis (ORPHA:1772, frequent)
- SSX1: spermatogenic failure, X-linked, 5 (OMIM:301099, 6/6)
- STAG3: spermatogenic failure 61 (OMIM:619672, 3/3)
- STK33: spermatogenic failure 93 (OMIM:620849, 4/4)
- STK36: Primary ciliary dyskinesia (ORPHA:244, frequent)
- STRC (stereocilin): Deafness-infertility syndrome (ORPHA:94064, very frequent); Deafness-Infertility Syndrome (OMIM:611102, 3/3); spermatogenic failure 7 (OMIM:612997, 2/2)
- STX1A: Cystic fibrosis (ORPHA:586, frequent)
- SUN5: Male infertility due to acephalic spermatozoa (ORPHA:529970, very frequent); spermatogenic failure 16 (OMIM:617187, 8/8)
- SYCE1: spermatogenic failure 15 (OMIM:616950, 4/4)
- SYCP2: spermatogenic failure 1 (OMIM:258150, 4/4)
- SYCP3: spermatogenic failure 4 (OMIM:270960, 2/2)
- TAF4B: spermatogenic failure 13 (OMIM:615841, 3/4)
- TDRD9: spermatogenic failure 30 (OMIM:618110, 5/5)
- TEKT3: spermatogenic failure 81 (OMIM:620277, 2/2)
- TERB1: spermatogenic failure 60 (OMIM:619646, 4/4)
- TERB2: spermatogenic failure 59 (OMIM:619645, 3/3)
- TEX11 (testis expressed 11): spermatogenic failure, X-linked, 2 (OMIM:309120, 7/7)
- TEX14: spermatogenic failure 23 (OMIM:617707, 2/2)
- TEX15: spermatogenic failure 25 (OMIM:617960, 3/3)
- TGFB1: cystic fibrosis (OMIM:219700); Cystic fibrosis (ORPHA:586, frequent)
- TSGA10: spermatogenic failure 26 (OMIM:617961, 1/1)
- TSPY1: Chromosome Y microdeletion syndrome (ORPHA:1646, very frequent)
- TTC12: ciliary dyskinesia, primary, 45 (OMIM:618801, 2/2); Primary ciliary dyskinesia (ORPHA:244, frequent)
- TTC29: spermatogenic failure 42 (OMIM:618745, 5/5)
- USP26: spermatogenic failure, X-linked, 6 (OMIM:301101, 2/2)
- USP9Y (ubiquitin specific peptidase 9 Y-linked): Chromosome Y microdeletion syndrome (ORPHA:1646, very frequent); Y-linked spermatogenic failure 2 (OMIM:415000)
- VAMP7: 46,XY partial gonadal dysgenesis (ORPHA:251510, very frequent)
- VCY: Y-linked spermatogenic failure 2 (OMIM:415000)
- WDR19: spermatogenic failure 72 (OMIM:619867, 1/1)
- WT1: 46,XY partial gonadal dysgenesis (ORPHA:251510, very frequent)
- WWOX: 46,XY partial gonadal dysgenesis (ORPHA:251510, very frequent)
- XKRY: Y-linked spermatogenic failure 2 (OMIM:415000)
- XRCC2: spermatogenic failure 50 (OMIM:619145, 1/1)
- ZFPM2: 46,XY partial gonadal dysgenesis (ORPHA:251510, very frequent)
- ZMYND10: Primary ciliary dyskinesia (ORPHA:244, frequent)
- ZMYND15 (zinc finger MYND-type containing 15): spermatogenic failure 14 (OMIM:615842, 3/3)
- ZPBP: spermatogenic failure 66 (OMIM:619799, 1/1)
- ZSWIM7: spermatogenic failure 71 (OMIM:619831, 4/4)
